Organism: Mus musculus
Source: Gene Ontology annotations
Aspect: cellular component
Evidence codes: IBA biological aspect of ancestor; IEA electronic annotation; ISO sequence orthology; NAS non-traceable author statement

Genes annotated directly (4):
- Smad1: part of, IBA; IEA; ISO
- Smad2: part of, NAS PMID:16322555; IBA; IEA; ISO
- Smad3: part of, NAS PMID:16322555; IBA; IEA; ISO
- Smad4: part of, NAS PMID:16322555; IBA; IEA; ISO

Genes annotated directly: part of, IBA (4):
Smad5, Smad7, Smad9, Smad6

GO term: heteromeric SMAD protein complex
A protein complex composed of SMAD family proteins, a transcription factor complex which binds to the promoters of target genes and recruits co-activators and histone acetyltransferases, facilitating transcription. Phosphorylation of the non-SMAD4 subunit(s) enables binding of SMAD4 to form heteromeric complexes that enter the nucleus to initiate gene transcription. DNA-binding specificity is conferred by other transcription factors binding to SMAD complexes. Interactions with coactivators or corepressors modulate their transcriptional activity. Can be heterotrimeric or heterodimeric.
Identifier: GO:0071144
Parent terms: is a SMAD protein complex; is a RNA polymerase II transcription regulator complex
